# Aminoaciduria

Organism: Homo sapiens
Source: Enrichr library Rare Diseases GeneRIF ARCHS4 Predictions
Set type: genes associated with a disease
Resource: https://www.ncbi.nlm.nih.gov/gene/about-generif

Genes (200):
CYP4F2, ENTPD8, FUT3, CDX2, MUC3A, EPCAM, SMIM24, FCGBP, PEPD, MGAM, SOWAHA, UGT2A3, MYO1D, HHLA2, GBA3, PPP1R14D, LGALS4, SLC15A1, CCL15-CCL14, ISX, OLFM4, MEP1A, OAT, REG4, CDC42EP5,
ABCG2, DEFA5, TKFC, POF1B, FABP1, CLRN3, DHRS11, PBLD, SMPDL3A, GDA, EPS8L2, AKR7A3, ENPP7, CCL25, HSD11B2, ZG16, ENTPD5, GLYCTK, GUCA2A, TMIGD1, CUBN, SULT1A4, CRYL1, DPP4, CYP4F12,
CLDN15, MALRD1, TMEM176A, TM4SF20, GNA11, SLC13A1, SLC10A2, MISP, MUC17, CYP2J2, NAALADL1, SLC39A5, SULT1A2, ACY1, VIL1, NR1H4, G6PC1, SLC9A3, SLC51B, ITLN2, PLS1, CLDN7, BAIAP2L2, ALDOB, GSTA1,
SEC16B, NR1I2, A1CF, NAT2, DGAT1, C1orf115, AADAC, SDCBP2, APOA4, MAOA, SLC6A19, TRIM15, KRT20, CPO, EPS8L3, KCNJ13, MTTP, TSPAN8, ACE, SLC7A9, CDH17, TM6SF2, UNC5CL, LRRC66, DEFA6,
TMEM45B, TMEM82, MEP1B, MS4A10, CYP2C18, C17orf78, SLC23A1, ALPI, PHGR1, GUCY2C, SLC3A1, RP11-400G3.5, SLC67A1, TDP2, IL22RA1, GPA33, APOBEC1, UGT1A5, BTNL8, PLB1, CDHR5, ERICH4, CDHR2, MOGAT2, ADAMDEC1,
SLC17A4, PTPRH, LRRC19, CAPN5, LGALS2, SCIN, ANPEP, ADGRG7, B3GALT5, SLC5A9, USH1C, SELENOP, BCL2L15, FABP2, SI, MGAM2, PLA2G12B, AMN, HNF4G, PCK2, CLCA1, PLA2G2A, FABP6, SPINK4, PLCB3,
SLC5A12, SLC46A3, TUBAL3, HKDC1, CHP2, HDHD3, HSD17B11, HNF4A, NHERF4, MYO7B, SLC13A2, MUC13, CREB3L3, CES2, VILL, DPEP1, ACE2, TMEM37, DMBT1, ARHGEF16, INAVA, NLRP6, MGAT4B, PRR15L, RBP2,
BTNL3, CIDEB, TMEM54, ST14, TMEM253, FAM3B, PCK1, C11orf86, SLC28A1, SLC5A1, MALL, GUCA2B, REG3A, PRAP1, CDX1, PRSS8, AOC1, MTMR11, PLEKHG6, OTC, ENPEP, ACSL5, XPNPEP2, MYO1A, KHK
